AGE/RAGE pathway
Homo sapiens, miEAA, miRPathDB WikiPathways mature

microRNAs (80):
hsa-miR-106a-5p, hsa-miR-106b-3p, hsa-miR-1178-5p, hsa-miR-125a-5p, hsa-miR-125b-5p, hsa-miR-126-3p, hsa-miR-1268a, hsa-miR-1268b, hsa-miR-128-3p, hsa-miR-132-3p, hsa-miR-133a-3p, hsa-miR-133a-5p, hsa-miR-133b, hsa-miR-135a-5p, hsa-miR-138-5p, hsa-miR-141-3p, hsa-miR-142-5p, hsa-miR-143-3p, hsa-miR-145-5p, hsa-miR-146a-5p, hsa-miR-146b-5p, hsa-miR-148a-3p, hsa-miR-155-5p, hsa-miR-15a-5p, hsa-miR-184,
hsa-miR-18a-5p, hsa-miR-195-5p, hsa-miR-199a-5p, hsa-miR-200a-3p, hsa-miR-200b-3p, hsa-miR-200c-3p, hsa-miR-203a-3p, hsa-miR-203a-5p, hsa-miR-204-5p, hsa-miR-205-5p, hsa-miR-206, hsa-miR-21-3p, hsa-miR-21-5p, hsa-miR-22-3p, hsa-miR-223-3p, hsa-miR-224-5p, hsa-miR-23b-3p, hsa-miR-27a-3p, hsa-miR-27a-5p, hsa-miR-27b-3p, hsa-miR-29b-3p, hsa-miR-29c-3p, hsa-miR-300, hsa-miR-3134, hsa-miR-323a-3p,
hsa-miR-339-3p, hsa-miR-33a-5p, hsa-miR-34a-5p, hsa-miR-365a-3p, hsa-miR-3677-5p, hsa-miR-371b-3p, hsa-miR-374b-5p, hsa-miR-381-3p, hsa-miR-410-5p, hsa-miR-429, hsa-miR-451a, hsa-miR-4720-3p, hsa-miR-491-5p, hsa-miR-494-3p, hsa-miR-4999-5p, hsa-miR-5000-5p, hsa-miR-5089-3p, hsa-miR-550a-3p, hsa-miR-574-3p, hsa-miR-585-3p, hsa-miR-625-3p, hsa-miR-668-3p, hsa-miR-6772-3p, hsa-miR-6797-3p, hsa-miR-6859-3p,
hsa-miR-6883-3p, hsa-miR-708-5p, hsa-miR-892b, hsa-miR-9-3p, hsa-miR-9-5p
